Set: ATF1
Species: Homo sapiens
Database: Harmonizome dataset Pathway Commons Protein-Protein Interactions
Description: activating transcription factor 1. This gene encodes an activating transcription factor, which belongs to the ATF subfamily and bZIP (basic-region leucine zipper) family. It influences cellular physiologic processes by regulating the expression of downstream target genes, which are related to growth, survival, and other cellular activities. This protein is phosphorylated at serine 63 in its kinase-inducible domain by serine/threonine kinases, cAMP-dependent protein kinase A, calmodulin-dependent protein kinase I/II, mitogen- and stress-activated protein kinase and cyclin-dependent kinase 3 (cdk-3). Its phosphorylation enhances its transactivation and transcriptional activities, and enhances cell transformation. Fusion of this gene and FUS on chromosome 16 or EWSR1 on chromosome 22 induced by translocation generates chimeric proteins in angiomatoid fibrous histiocytoma and clear cell sarcoma. This gene has a pseudogene on chromosome 6. [provided by RefSeq, Aug 2010] (NCBI Entrez Gene Database, 466)
Link: http://www.ncbi.nlm.nih.gov/gene/466
Set type: interacting protein
Association: protein-protein associations from low-throughput or high-throughput protein-protein interaction data
Measurement: association by data aggregation

Genes (30):
BACH1, BRCA1, CAMK1, CAMK2A, CAMK2G, CDK3, CREB1, CREBBP, CREM, CSNK1A1, CSNK2A1, CSNK2A2, CSNK2B, EDF1, ESR1, FOSL2, GABPA, GABPB1, HNF1B, JUN, MAPK1, MAPK3, NFIL3, PRKACA, RPS6KA4,
RPS6KA5, SLC1A2, SPI1, SRA1, UBC
